hypomyelinating leukodystrophy 18
Xenopus tropicalis, Alliance of Genome Resources disease annotations

A hypomyelinating leukodystrophy characterized by onset of global developmental delay in infancy or early childhood that has material basis in homozygous or compound heterozygous mutation in the DEGS1 gene on chromosome 1q42.

Identifier: DOID:0070399
Synonyms: DEGS1-RELATED CONDITION; HLD18
Parent terms: is a autosomal recessive disease; is a hypomyelinating leukodystrophy
Evidence codes: IEA electronic annotation

Associated genes (1):
- degs1 (delta(4)-desaturase, sphingolipid 1): implicated via orthology, IEA based on DEGS1 (Hsa)
